NAD-cap decapping
Rattus norvegicus, Gene Ontology annotations

Cleavage of the 5'-NAD-cap of an RNA. The NAD-cap is present at the 5'-end of some RNAs in both bacetria and eukaryotes. While it promotes RNA stability in bacteria, it promotes RNA decay in eukaryotes.

Identifier: GO:0110155
Parent terms: is a RNA decapping
Aspect: biological process
Evidence codes: IBA biological aspect of ancestor; IEA electronic annotation; ISO sequence orthology; ISS sequence or structural similarity

Genes annotated directly (3):
- Nudt16 (nudix hydrolase 16): involved in, ISO
- Nudt12 (nudix hydrolase 12): involved in, IEA; ISO
- Dxo (decapping exoribonuclease): involved in, ISS; IBA; IEA; ISO
